Structure: trochlear nerve
Species: Mus musculus
Database: Alliance of Genome Resources curated wild-type expression
Identifier: EMAPA:18218
Parent terms: is a cranial nerve
Aspect: anatomical structure

Genes expressed here (8):
- Lypd1 (Ly6/Plaur domain containing 1): (TS23, RNA in situ) PMID:21267068
- Anks1 (ankyrin repeat and SAM domain containing 1): (TS23, RNA in situ) PMID:21267068
- Pvalb (parvalbumin): (TS28, immunohistochemistry) PMID:17150206
- Tubb3 (tubulin, beta 3 class III): (TS20, immunohistochemistry) PMID:33905720
- Sncg (synuclein, gamma): (TS28, immunohistochemistry) PMID:14585981
- Zdhhc2 (zinc finger, DHHC domain containing 2): (TS23, RNA in situ) PMID:21267068
- Chst15 (carbohydrate sulfotransferase 15): (TS23, RNA in situ) PMID:21267068
- Nefm (neurofilament, medium polypeptide): (TS20, immunohistochemistry) PMID:11683995
